SMAD binding
Caenorhabditis elegans, Gene Ontology annotations

Binding to a SMAD signaling protein.

Identifier: GO:0046332
Parent terms: is a protein binding
Child terms with annotated genes: I-SMAD binding (7)
Aspect: molecular function
Evidence codes: IBA biological aspect of ancestor; IEA electronic annotation; IPI physical interaction

Genes annotated directly (3):
- daf-5 (Ski protein homolog): enables, IEA; IBA
- nhr-69 (Nuclear hormone receptor family member nhr-69): enables, IPI with daf-8 PMID:22359515
- rnt-1 (Runt-related transcription factor rnt-1): enables, IPI with sma-4 PMID:15385167

Further genes annotated to more specific terms (7):
daf-14, daf-3, daf-8, sma-2, sma-3, sma-4, tag-68
